Phenotype: long toenails
Species: Rattus norvegicus
Database: Rat Genome Database, Mammalian Phenotype annotations
Description: increased length of the toenails
Identifier: MP:0000583
Synonyms: increased toenail length
Parent terms: is a abnormal hindlimb morphology; is a long nails

Genes whose perturbation gives this phenotype (1):
- Bckdk (branched chain ketoacid dehydrogenase kinase): PMID:27472223
